Disease: cataract 20 multiple types
Species: Danio rerio
Database: Alliance of Genome Resources disease annotations
Description: A cataract that has material basis in heterozygous mutation in the CRYGS gene on chromosome 3q27.
Identifier: DOID:0110240
Synonyms: CTRCT20
Parent terms: is a autosomal dominant disease; is a cataract
Evidence codes: IEA electronic annotation

Associated genes (1):
- crygs2 (crystallin, gamma S2): implicated via orthology, IEA based on CRYGS (Hsa), Crygs (Mmu)
